# protein O-linked glycosylation via N-acetylgalactosamine

Organism: Gallus gallus
Source: Gene Ontology annotations
Aspect: biological process
Evidence codes: IBA biological aspect of ancestor; IEA electronic annotation

A glycoprotein biosynthetic process starting with the covalent linkage of an N-acetyl-galactosamine via an alpha-glycosidic bond to the oxygen atom of a serine or threonine side chain in a protein, which can be further elongated with the sequential addition of sugar units resulting in the formation of a protein O-linked glycan.

Genes annotated directly (2):
- POMGNT1 (protein O-linked mannose N-acetylglucosaminyltransferase 1 (beta 1,2-)): involved in, IBA; IEA
- XXYLT1 (xyloside xylosyltransferase 1): involved in, IBA; IEA

Genes annotated directly: involved in, IEA (8):
GALNT18, GALNT14, GALNT2, GCNT1, GALNT16, GALNT10, GALNT3, GALNTL6

Identifier: GO:0016266
Synonyms: core O-glycan biosynthetic process; O-glycan processing; protein O-linked glycosylation via N-acetyl-galactosamine
Parent terms: is a protein O-linked glycosylation
